Disease: polyhydramnios
Species: Caenorhabditis elegans
Database: Alliance of Genome Resources disease annotations
Description: A placenta disease that is characterized by an excess of amniotic fluid in the amniotic sac.
Identifier: DOID:8488
Synonyms: hydramnios
Parent terms: is a placenta disease
Child terms with annotated genes: polyhydramnios, megalencephaly, and symptomatic epilepsy (1)
Evidence codes: IEA electronic annotation

Associated genes (1):
- F49B2.6 (Aminopeptidase): marker via orthology, IEA based on LNPEP (Hsa)

Further genes annotated to more specific terms (1):
strd-1
